Organism: Homo sapiens
Source: miEAA, TransmiR Transcription factors precursor

microRNAs (1):
- hsa-mir-96

microRNA set: TBX1
